B cell receptor complex
Danio rerio, Gene Ontology annotations

An immunoglobulin complex that is present in the plasma membrane of B cells and that in its canonical form is composed of two identical immunoglobulin heavy chains and two identical immunoglobulin light chains and a signaling subunit, a heterodimer of the Ig-alpha and Ig-beta proteins.

Identifier: GO:0019815
Synonyms: B lymphocyte receptor complex; B-cell receptor complex; B-lymphocyte receptor complex; BCR complex; immunoglobulin complex, membrane bound
Parent terms: is a immunoglobulin complex; is a plasma membrane signaling receptor complex
Aspect: cellular component
Evidence codes: IBA biological aspect of ancestor

Genes annotated directly (2):
- cd79a (CD79a molecule, immunoglobulin-associated alpha): part of, IBA
- cd79b (CD79b molecule, immunoglobulin-associated beta): part of, IBA
